Disease: familial erythrocytosis 1
Species: Homo sapiens
Database: Rat Genome Database disease ontology annotations
Description: A primary polycythemia that has material basis in mutation in the gene encoding the erythropoietin receptor. It is characterized by increased serum red blood cell mass and hemoglobin concentration, hypersensitivity of erythroid progenitors to EPO, and low serum levels of EPO.
Identifier: DOID:0060652
Synonyms: autosomal dominant benign erythrocytosis; benign familial polycythemia; congenital erythrocytosis; ECYT1; hereditary erythrocytosis; PFCP
Parent terms: is a autosomal dominant disease; is a primary polycythemia
Evidence codes: EXP inferred from experiment; IAGP association of genotype and phenotype

Genes annotated directly (3):
- EPOR (erythropoietin receptor): EXP from CTD; IAGP from ClinVar; IAGP from OMIM; 3 more
- JAK2 (Janus kinase 2): EXP from CTD; IAGP from OMIM
- SH2B3 (SH2B adaptor protein 3): EXP from CTD; IAGP from OMIM; IAGP from ClinVar PMID:25741868

Shown not to apply (1):
- EPOR : no association, IAGP PMID:9394420
